# RISC complex (GO:0016442)

Organism: Homo sapiens
Source: miEAA, GO Annotations indirect mature

microRNAs (895):
hsa-miR-449c-5p, hsa-miR-1271-3p, hsa-miR-491-3p, hsa-miR-548i, hsa-miR-302d-3p, hsa-miR-1825, hsa-miR-216a-3p, hsa-miR-155-5p, hsa-miR-31-3p, hsa-miR-627-3p, hsa-miR-23b-5p, hsa-miR-222-3p, hsa-miR-2052, hsa-miR-5008-5p, hsa-miR-548f-3p, hsa-miR-339-5p, hsa-miR-1273h-5p, hsa-miR-93-5p, hsa-miR-513a-3p, hsa-miR-4634, hsa-miR-193b-5p, hsa-miR-4307, hsa-miR-4653-5p, hsa-miR-320c, hsa-miR-409-3p,
hsa-miR-5000-5p, hsa-miR-4714-5p, hsa-miR-766-3p, hsa-miR-205-3p, hsa-miR-411-5p, hsa-miR-7843-5p, hsa-miR-520d-3p, hsa-miR-514b-5p, hsa-miR-4526, hsa-miR-3652, hsa-miR-675-5p, hsa-miR-6501-5p, hsa-miR-769-5p, hsa-miR-125a-3p, hsa-miR-3116, hsa-miR-744-5p, hsa-miR-302b-3p, hsa-miR-215-5p, hsa-miR-4446-3p, hsa-miR-548l, hsa-miR-3122, hsa-miR-4252, hsa-miR-5572, hsa-miR-5197-3p, hsa-miR-8063,
hsa-miR-6889-5p, hsa-miR-6891-5p, hsa-miR-5698, hsa-miR-6820-3p, hsa-miR-24-3p, hsa-miR-219a-2-3p, hsa-miR-8054, hsa-miR-548x-3p, hsa-miR-891a-3p, hsa-miR-4418, hsa-miR-16-5p, hsa-miR-371a-5p, hsa-miR-6794-3p, hsa-miR-2053, hsa-miR-6076, hsa-miR-361-5p, hsa-miR-6793-3p, hsa-miR-605-5p, hsa-miR-6089, hsa-miR-6873-5p, hsa-miR-2909, hsa-miR-4282, hsa-miR-3921, hsa-miR-99a-5p, hsa-miR-5696,
hsa-miR-6823-5p, hsa-miR-6737-5p, hsa-miR-524-5p, hsa-miR-125a-5p, hsa-miR-30c-1-3p, hsa-miR-545-3p, hsa-miR-6756-5p, hsa-miR-581, hsa-miR-6719-3p, hsa-miR-4302, hsa-miR-3148, hsa-miR-4690-5p, hsa-miR-4524a-3p, hsa-miR-4747-5p, hsa-miR-527, hsa-miR-1912-3p, hsa-miR-187-5p, hsa-miR-548an, hsa-miR-302d-5p, hsa-miR-8079, hsa-miR-7151-3p, hsa-miR-4294, hsa-miR-4695-5p, hsa-miR-372-3p, hsa-miR-4739,
hsa-miR-16-2-3p, hsa-miR-603, hsa-miR-6803-5p, hsa-miR-5586-3p, hsa-miR-6504-3p, hsa-miR-3922-3p, hsa-miR-8074, hsa-miR-6855-5p, hsa-miR-5699-3p, hsa-miR-4484, hsa-miR-548az-5p, hsa-miR-3919, hsa-miR-6755-3p, hsa-miR-623, hsa-miR-590-5p, hsa-miR-548aq-3p, hsa-miR-4643, hsa-miR-4795-3p, hsa-miR-761, hsa-miR-646, hsa-miR-4436b-3p, hsa-miR-5571-5p, hsa-miR-143-3p, hsa-miR-324-5p, hsa-miR-548am-5p,
hsa-miR-190b-5p, hsa-miR-873-5p, hsa-miR-34c-3p, hsa-miR-195-5p, hsa-miR-330-3p, hsa-miR-1306-5p, hsa-miR-192-5p, hsa-miR-328-3p, hsa-miR-4796-3p, hsa-miR-3942-5p, hsa-miR-664b-3p, hsa-miR-5582-5p, hsa-miR-548b-5p, hsa-miR-520a-3p, hsa-miR-6765-5p, hsa-miR-4314, hsa-miR-4756-3p, hsa-miR-607, hsa-miR-455-3p, hsa-miR-6513-5p, hsa-miR-6747-3p, hsa-miR-4289, hsa-miR-1295b-5p, hsa-miR-212-5p, hsa-miR-744-3p,
hsa-miR-345-3p, hsa-miR-28-3p, hsa-miR-877-3p, hsa-miR-4715-3p, hsa-miR-6071, hsa-miR-214-5p, hsa-miR-4700-5p, hsa-miR-7-1-3p, hsa-miR-4756-5p, hsa-miR-139-5p, hsa-miR-4744, hsa-miR-4682, hsa-miR-2467-3p, hsa-miR-3689b-3p, hsa-miR-6751-5p, hsa-miR-34b-5p, hsa-miR-92a-1-5p, hsa-miR-20b-5p, hsa-miR-29c-3p, hsa-miR-4666a-5p, hsa-miR-6780a-5p, hsa-miR-6511a-5p, hsa-miR-29b-3p, hsa-miR-6730-3p, hsa-miR-6836-5p,
hsa-miR-3619-3p, hsa-miR-4645-5p, hsa-miR-30a-5p, hsa-miR-940, hsa-miR-4639-3p, hsa-miR-4284, hsa-miR-4510, hsa-miR-6763-5p, hsa-miR-1184, hsa-miR-302c-5p, hsa-miR-212-3p, hsa-miR-4528, hsa-miR-5689, hsa-miR-3175, hsa-miR-548ak, hsa-miR-8085, hsa-miR-18a-3p, hsa-miR-19b-3p, hsa-miR-3187-5p, hsa-miR-219b-3p, hsa-let-7g-5p, hsa-miR-520a-5p, hsa-miR-148b-3p, hsa-miR-5589-5p, hsa-miR-4703-5p,
hsa-miR-627-5p, hsa-miR-450a-2-3p, hsa-miR-605-3p, hsa-miR-4803, hsa-miR-8064, hsa-miR-149-3p, hsa-miR-145-3p, hsa-miR-4686, hsa-miR-548j-3p, hsa-miR-6827-5p, hsa-miR-5196-5p, hsa-miR-4680-5p, hsa-miR-542-5p, hsa-miR-382-5p, hsa-miR-6875-3p, hsa-miR-516b-3p, hsa-miR-6808-5p, hsa-miR-3680-3p, hsa-miR-125b-5p, hsa-miR-628-3p, hsa-miR-1226-5p, hsa-miR-412-3p, hsa-miR-130a-3p, hsa-miR-7150, hsa-miR-6739-3p,
hsa-miR-548az-3p, hsa-miR-4422, hsa-miR-466, hsa-miR-4312, hsa-miR-548e-5p, hsa-miR-7-5p, hsa-miR-186-5p, hsa-miR-6800-5p, hsa-miR-671-5p, hsa-miR-4423-5p, hsa-miR-6828-5p, hsa-miR-6855-3p, hsa-miR-1236-5p, hsa-miR-513b-5p, hsa-miR-128-3p, hsa-miR-4468, hsa-miR-5584-5p, hsa-miR-1827, hsa-miR-4755-3p, hsa-miR-548au-5p, hsa-miR-519a-3p, hsa-miR-6878-3p, hsa-miR-6821-3p, hsa-miR-5089-3p, hsa-miR-4638-3p,
hsa-miR-93-3p, hsa-miR-937-5p, hsa-miR-548j-5p, hsa-miR-1-3p, hsa-miR-548m, hsa-miR-4722-3p, hsa-miR-6727-3p, hsa-miR-506-5p, hsa-miR-3124-3p, hsa-miR-508-5p, hsa-let-7i-5p, hsa-miR-6734-5p, hsa-miR-4273, hsa-miR-3620-3p, hsa-miR-6506-5p, hsa-miR-134-5p, hsa-miR-559, hsa-miR-6837-3p, hsa-miR-224-5p, hsa-miR-6769b-5p, hsa-miR-922, hsa-miR-8055, hsa-miR-6777-3p, hsa-miR-504-5p, hsa-miR-4705,
hsa-miR-6130, hsa-miR-5008-3p, hsa-miR-578, hsa-miR-4785, hsa-miR-132-3p, hsa-miR-4266, hsa-miR-192-3p, hsa-miR-106b-5p, hsa-miR-181b-3p, hsa-miR-6857-3p, hsa-miR-6513-3p, hsa-miR-5584-3p, hsa-miR-100-3p, hsa-miR-6797-5p, hsa-miR-3662, hsa-miR-296-3p, hsa-miR-6822-3p, hsa-miR-1275, hsa-miR-6502-5p, hsa-miR-6870-5p, hsa-miR-4778-5p, hsa-miR-4753-5p, hsa-miR-204-3p, hsa-miR-759, hsa-miR-6758-5p,
hsa-miR-3941, hsa-miR-3666, hsa-miR-505-3p, hsa-miR-3120-3p, hsa-miR-30e-5p, hsa-miR-326, hsa-miR-423-3p, hsa-miR-1343-3p, hsa-miR-3616-3p, hsa-miR-877-5p, hsa-miR-624-3p, hsa-miR-26b-5p, hsa-miR-3166, hsa-miR-1324, hsa-miR-579-3p, hsa-miR-583, hsa-miR-769-3p, hsa-miR-3133, hsa-miR-6848-3p, hsa-miR-376a-3p, hsa-miR-3135b, hsa-miR-3668, hsa-miR-551b-5p, hsa-miR-4797-5p, hsa-miR-214-3p,
hsa-miR-6807-5p, hsa-miR-4731-5p, hsa-miR-4667-5p, hsa-miR-548c-3p, hsa-miR-505-5p, hsa-miR-4721, hsa-miR-548ad-5p, hsa-miR-6079, hsa-miR-4447, hsa-miR-1296-5p, hsa-miR-2277-3p, hsa-miR-548p, hsa-miR-920, hsa-miR-8069, hsa-miR-548k, hsa-miR-5088-5p, hsa-miR-302f, hsa-miR-661, hsa-miR-548at-5p, hsa-miR-302c-3p, hsa-miR-362-3p, hsa-miR-1910-3p, hsa-miR-5011-5p, hsa-miR-4722-5p, hsa-miR-3924,
hsa-miR-92b-3p, hsa-miR-570-3p, hsa-miR-6769a-5p, hsa-miR-548ae-3p, hsa-let-7a-5p, hsa-miR-4435, hsa-miR-6127, hsa-miR-4692, hsa-miR-202-5p, hsa-miR-6512-3p, hsa-miR-587, hsa-miR-383-3p, hsa-miR-4755-5p, hsa-miR-6737-3p, hsa-miR-4646-5p, hsa-miR-1251-5p, hsa-miR-6810-5p, hsa-miR-6882-3p, hsa-miR-182-5p, hsa-miR-425-5p, hsa-miR-6752-3p, hsa-miR-337-3p, hsa-miR-548a-3p, hsa-miR-4520-3p, hsa-miR-6768-3p,
hsa-miR-6811-5p, hsa-miR-6883-5p, hsa-miR-3660, hsa-miR-658, hsa-miR-5047, hsa-miR-4465, hsa-miR-5193, hsa-miR-184, hsa-miR-106a-5p, hsa-miR-6511a-3p, hsa-miR-548y, hsa-miR-6856-3p, hsa-miR-6132, hsa-miR-373-5p, hsa-miR-509-5p, hsa-miR-1286, hsa-miR-498-5p, hsa-miR-4509, hsa-miR-7113-3p, hsa-miR-4668-5p, hsa-miR-2682-5p, hsa-miR-4306, hsa-miR-4677-5p, hsa-miR-6878-5p, hsa-miR-6838-3p,
hsa-miR-4441, hsa-miR-26a-5p, hsa-miR-3613-3p, hsa-miR-3934-5p, hsa-miR-6879-5p, hsa-miR-4522, hsa-miR-425-3p, hsa-miR-1911-5p, hsa-miR-15a-5p, hsa-miR-4495, hsa-miR-2115-5p, hsa-miR-4319, hsa-miR-5692c, hsa-miR-223-5p, hsa-miR-7852-3p, hsa-miR-4525, hsa-miR-8081, hsa-miR-137-3p, hsa-miR-4699-3p, hsa-miR-6890-3p, hsa-miR-6090, hsa-miR-3689c, hsa-miR-548v, hsa-miR-185-5p, hsa-miR-7977,
hsa-miR-23b-3p, hsa-miR-6715b-3p, hsa-miR-550a-3-5p, hsa-miR-4659a-3p, hsa-miR-548aj-5p, hsa-miR-4438, hsa-miR-5685, hsa-miR-6131, hsa-miR-3606-3p, hsa-miR-1343-5p, hsa-miR-5100, hsa-miR-6165, hsa-miR-5094, hsa-miR-3925-5p, hsa-miR-6797-3p, hsa-miR-3118, hsa-miR-369-3p, hsa-miR-145-5p, hsa-miR-410-3p, hsa-miR-146b-3p, hsa-miR-8075, hsa-miR-6860, hsa-miR-33a-3p, hsa-miR-4513, hsa-miR-4768-3p,
hsa-miR-6856-5p, hsa-miR-3158-3p, hsa-miR-4259, hsa-miR-6133, hsa-miR-31-5p, hsa-miR-513c-3p, hsa-miR-6843-3p, hsa-miR-95-5p, hsa-miR-548n, hsa-miR-424-5p, hsa-miR-4260, hsa-miR-18a-5p, hsa-miR-6868-3p, hsa-miR-4752, hsa-miR-548aq-5p, hsa-miR-25-3p, hsa-miR-4684-5p, hsa-miR-377-5p, hsa-miR-6834-3p, hsa-miR-4540, hsa-miR-652-3p, hsa-miR-885-3p, hsa-miR-3681-3p, hsa-miR-6895-5p, hsa-miR-96-3p,
hsa-miR-548av-5p, hsa-miR-6788-5p, hsa-miR-4799-5p, hsa-miR-4665-5p, hsa-miR-582-5p, hsa-miR-320a-3p, hsa-miR-4328, hsa-miR-3144-5p, hsa-miR-300, hsa-miR-4716-3p, hsa-miR-3200-5p, hsa-miR-4501, hsa-miR-3692-5p, hsa-miR-5003-3p, hsa-miR-7157-3p, hsa-miR-1468-3p, hsa-miR-6787-3p, hsa-miR-23c, hsa-miR-520g-3p, hsa-miR-378a-3p, hsa-miR-17-5p, hsa-miR-1233-5p, hsa-miR-4760-3p, hsa-miR-146b-5p, hsa-miR-1237-3p,
hsa-miR-640, hsa-miR-6782-3p, hsa-miR-548ah-3p, hsa-miR-5002-5p, hsa-miR-548ab, hsa-miR-4420, hsa-miR-548ar-3p, hsa-miR-4757-5p, hsa-miR-381-3p, hsa-miR-3170, hsa-miR-4466, hsa-miR-3689a-3p, hsa-miR-4779, hsa-miR-6781-5p, hsa-miR-6838-5p, hsa-miR-373-3p, hsa-miR-218-5p, hsa-miR-888-5p, hsa-miR-892b, hsa-miR-6735-5p, hsa-miR-503-5p, hsa-miR-4746-3p, hsa-miR-2117, hsa-miR-6081, hsa-miR-519b-3p,
hsa-miR-6514-3p, hsa-miR-196a-3p, hsa-miR-558, hsa-miR-520h, hsa-miR-1298-3p, hsa-miR-4765, hsa-miR-519c-3p, hsa-miR-3187-3p, hsa-miR-3136-5p, hsa-miR-6866-5p, hsa-miR-4300, hsa-miR-1291, hsa-miR-4789-5p, hsa-miR-5697, hsa-miR-3940-5p, hsa-miR-325, hsa-miR-143-5p, hsa-miR-3197, hsa-miR-374b-5p, hsa-miR-21-5p, hsa-miR-154-5p, hsa-miR-6077, hsa-miR-376a-5p, hsa-miR-548aw, hsa-miR-6791-3p,
hsa-miR-3127-5p, hsa-miR-548aj-3p, hsa-miR-7106-3p, hsa-miR-148a-3p, hsa-miR-6887-3p, hsa-miR-4270, hsa-miR-4672, hsa-miR-586, hsa-miR-30c-2-3p, hsa-miR-5688, hsa-miR-517-5p, hsa-miR-6833-5p, hsa-miR-4279, hsa-miR-512-5p, hsa-miR-6775-3p, hsa-miR-4723-5p, hsa-miR-181b-2-3p, hsa-miR-302a-3p, hsa-miR-323a-3p, hsa-miR-144-3p, hsa-miR-548ae-5p, hsa-miR-6834-5p, hsa-miR-6835-3p, hsa-miR-6832-3p, hsa-miR-3155a,
hsa-miR-6511b-3p, hsa-miR-4668-3p, hsa-miR-5692a, hsa-miR-520b-3p, hsa-miR-6783-3p, hsa-let-7f-5p, hsa-miR-4514, hsa-miR-301b-3p, hsa-miR-525-5p, hsa-miR-124-3p, hsa-miR-654-5p, hsa-miR-6795-5p, hsa-miR-197-3p, hsa-miR-5692b, hsa-miR-152-3p, hsa-miR-4533, hsa-miR-4763-3p, hsa-miR-548x-5p, hsa-miR-764, hsa-miR-3908, hsa-miR-3163, hsa-miR-1207-5p, hsa-miR-6754-5p, hsa-miR-484, hsa-miR-7152-3p,
hsa-miR-3688-5p, hsa-miR-193b-3p, hsa-miR-485-3p, hsa-miR-6857-5p, hsa-miR-6726-5p, hsa-miR-6864-3p, hsa-miR-6499-3p, hsa-miR-4316, hsa-miR-1255a, hsa-miR-548h-5p, hsa-miR-6754-3p, hsa-miR-378a-5p, hsa-miR-23a-3p, hsa-miR-3918, hsa-miR-6720-5p, hsa-miR-888-3p, hsa-miR-5739, hsa-miR-6129, hsa-miR-3928-3p, hsa-miR-6134, hsa-miR-153-5p, hsa-miR-3678-3p, hsa-miR-1277-5p, hsa-miR-539-3p, hsa-miR-6779-5p,
hsa-miR-4644, hsa-miR-5187-5p, hsa-miR-1271-5p, hsa-miR-3664-5p, hsa-miR-335-5p, hsa-miR-6820-5p, hsa-miR-3926, hsa-miR-4732-3p, hsa-miR-374b-3p, hsa-miR-1304-3p, hsa-miR-6889-3p, hsa-miR-3192-5p, hsa-miR-4277, hsa-miR-504-3p, hsa-miR-8082, hsa-miR-9-5p, hsa-miR-421, hsa-miR-520e-3p, hsa-miR-452-3p, hsa-miR-4776-5p, hsa-miR-548o-3p, hsa-miR-6074, hsa-miR-29a-3p, hsa-miR-5007-3p, hsa-miR-33b-5p,
hsa-miR-616-5p, hsa-miR-4477b, hsa-miR-6735-3p, hsa-miR-299-5p, hsa-miR-1178-3p, hsa-miR-495-3p, hsa-miR-6731-5p, hsa-miR-203b-3p, hsa-miR-204-5p, hsa-miR-5006-3p, hsa-miR-122-5p, hsa-miR-4311, hsa-miR-92a-2-5p, hsa-miR-548c-5p, hsa-miR-3934-3p, hsa-miR-4421, hsa-miR-8070, hsa-miR-4766-3p, hsa-miR-6736-3p, hsa-miR-7156-5p, hsa-miR-548f-5p, hsa-miR-6744-3p, hsa-miR-550b-2-5p, hsa-miR-6893-5p, hsa-miR-548as-5p,
hsa-miR-3672, hsa-miR-1323, hsa-miR-802, hsa-miR-92a-3p, hsa-miR-1301-3p, hsa-miR-6852-5p, hsa-miR-509-3-5p, hsa-miR-3123, hsa-miR-4632-5p, hsa-miR-6849-3p, hsa-miR-6742-3p, hsa-miR-6819-5p, hsa-miR-149-5p, hsa-miR-576-5p, hsa-miR-4701-5p, hsa-miR-4295, hsa-miR-3164, hsa-miR-6511b-5p, hsa-miR-1252-3p, hsa-miR-7109-5p, hsa-let-7d-5p, hsa-miR-548s, hsa-miR-7111-5p, hsa-miR-6750-5p, hsa-miR-4276,
hsa-miR-4256, hsa-miR-4653-3p, hsa-miR-6793-5p, hsa-miR-129-5p, hsa-miR-329-3p, hsa-miR-526b-3p, hsa-miR-4727-5p, hsa-miR-3646, hsa-miR-520d-5p, hsa-miR-548o-5p, hsa-miR-619-5p, hsa-miR-1297, hsa-miR-4263, hsa-miR-4716-5p, hsa-miR-644a, hsa-miR-6841-3p, hsa-miR-1295a, hsa-miR-520c-3p, hsa-miR-92b-5p, hsa-miR-3190-3p, hsa-miR-3691-3p, hsa-miR-3134, hsa-miR-612, hsa-miR-6822-5p, hsa-miR-670-5p,
hsa-miR-510-3p, hsa-miR-548t-5p, hsa-miR-1193, hsa-miR-331-3p, hsa-miR-512-3p, hsa-miR-6785-5p, hsa-miR-103a-3p, hsa-miR-3935, hsa-miR-1249-5p, hsa-miR-887-5p, hsa-miR-548g-5p, hsa-miR-513b-3p, hsa-miR-7162-5p, hsa-miR-519d-3p, hsa-miR-3121-3p, hsa-miR-15b-5p, hsa-miR-141-3p, hsa-miR-1255b-5p, hsa-miR-6501-3p, hsa-miR-6790-3p, hsa-miR-4428, hsa-miR-374a-5p, hsa-miR-138-2-3p, hsa-miR-5591-5p, hsa-miR-190a-3p,
hsa-miR-588, hsa-miR-130b-3p, hsa-miR-30b-3p, hsa-miR-939-3p, hsa-miR-186-3p, hsa-miR-6507-5p, hsa-miR-211-5p, hsa-miR-6812-5p, hsa-miR-5089-5p, hsa-miR-4740-3p, hsa-miR-96-5p, hsa-miR-3671, hsa-miR-6766-5p, hsa-let-7e-5p, hsa-miR-577, hsa-miR-30b-5p, hsa-miR-4472, hsa-miR-660-3p, hsa-miR-513c-5p, hsa-miR-3649, hsa-miR-516a-3p, hsa-miR-548w, hsa-miR-1245a, hsa-miR-6887-5p, hsa-miR-4690-3p,
hsa-miR-4635, hsa-miR-6804-5p, hsa-miR-548ap-5p, hsa-miR-3663-5p, hsa-miR-6828-3p, hsa-miR-126-5p, hsa-let-7c-5p, hsa-miR-6829-3p, hsa-miR-5189-5p, hsa-miR-602, hsa-miR-3173-3p, hsa-miR-3155b, hsa-miR-6817-5p, hsa-miR-3180-5p, hsa-miR-6748-5p, hsa-miR-98-5p, hsa-miR-6778-3p, hsa-miR-372-5p, hsa-miR-5010-5p, hsa-miR-8089, hsa-miR-1321, hsa-miR-3619-5p, hsa-miR-4698, hsa-miR-19a-3p, hsa-miR-371b-5p,
hsa-let-7b-5p, hsa-miR-1976, hsa-miR-550a-5p, hsa-miR-4769-3p, hsa-miR-4660, hsa-miR-3942-3p, hsa-miR-541-3p, hsa-miR-23a-5p, hsa-miR-6125, hsa-miR-3690, hsa-miR-6778-5p, hsa-miR-302e, hsa-miR-3150a-3p, hsa-miR-22-3p, hsa-miR-4728-5p, hsa-miR-6811-3p, hsa-miR-33a-5p, hsa-miR-150-5p, hsa-miR-939-5p, hsa-miR-190a-5p, hsa-miR-5701, hsa-miR-1248, hsa-miR-4482-3p, hsa-miR-107, hsa-miR-4308,
hsa-miR-3176, hsa-miR-4679, hsa-miR-10b-3p, hsa-miR-5690, hsa-miR-4673, hsa-miR-942-5p, hsa-miR-518a-5p, hsa-miR-7158-3p, hsa-miR-3910, hsa-miR-30c-5p, hsa-miR-138-5p, hsa-miR-4272, hsa-miR-195-3p, hsa-miR-4524b-3p, hsa-miR-382-3p, hsa-miR-548am-3p, hsa-miR-3913-5p, hsa-miR-4659b-3p, hsa-miR-548ar-5p, hsa-miR-101-3p, hsa-miR-4430, hsa-miR-4781-3p, hsa-miR-6792-5p, hsa-miR-3654, hsa-miR-34a-5p,
hsa-miR-4717-5p, hsa-miR-6124, hsa-miR-4439, hsa-miR-548bb-5p, hsa-miR-1285-3p, hsa-miR-5582-3p, hsa-miR-554, hsa-miR-767-3p, hsa-miR-892c-5p, hsa-miR-944, hsa-miR-625-5p, hsa-miR-106a-3p, hsa-miR-130a-5p, hsa-miR-221-3p, hsa-miR-1263, hsa-miR-454-3p, hsa-miR-4485-5p, hsa-miR-548d-5p, hsa-miR-615-3p, hsa-miR-1301-5p, hsa-miR-6083, hsa-miR-6794-5p, hsa-miR-6825-5p, hsa-miR-6777-5p, hsa-miR-6510-5p,
hsa-miR-548a-5p, hsa-miR-6847-3p, hsa-miR-4534, hsa-miR-548ay-5p, hsa-miR-30d-5p, hsa-miR-216a-5p, hsa-miR-301a-3p, hsa-miR-548e-3p, hsa-miR-4507, hsa-miR-200a-3p, hsa-miR-8485, hsa-miR-4719, hsa-miR-151a-5p, hsa-miR-4777-3p, hsa-miR-302b-5p, hsa-miR-3944-5p, hsa-miR-7-2-3p, hsa-miR-497-5p, hsa-miR-194-5p, hsa-miR-20a-5p
